Set: CMK
Species: Homo sapiens
Database: Harmonizome dataset CCLE Cell Line Gene Expression Profiles
Set type: cell line
Association: gene-cell line associations by differential expression of gene across cell lines
Measurement: gene expression by microarray

High expression (585):
HPGDS, GATA1, LRTM1, CMTM5, MYL4, DRC7, SOS1, HDAC6, CXXC1P1, PLCXD1, HYAL3, TTLL10, C20orf203, ZNF804B, KLRG1, GJA4, CFAP210, MPIG6B, LSS, ITGAM, SPN, ITGA2B, PRKN, STARD8, GATA2,
GYPB, PDE6G, AGPAT4, KIFAP3, ATP7B, DIP2A, NHEJ1, SPATC1L, LDB1, AMMECR1, CD164, SLC5A10, NTRK1, SWT1, IL23R, ANGPTL6, TREML2, GCSAML, RGS6, XK, ABCC4, TMIGD2, GRID1, AGPAT4-IT1, ADCY7,
DIPK1B, MS4A3, UBQLN3, HPSE2, LOC401134, ST3GAL2, USP24, ACCS, GLOD5, GYPE, TENT5D, RIPOR3, STXBP5, PRG2, TFR2, DNAAF3, LRRC8B, CETP, GP5, ZNF512, GLO1, LINC00901, GPR65, OTP, NCF4,
ALAS2, TUBB1, GP9, GYPA, CACNA2D3, TESPA1, CKM, RTL9, PECAM1, LOC100507054, CD84, RPA2, PCDH11Y, PPP3R1, CSF2RB, PIRT, TMEM232, TMPRSS11B, HDC, DPEP2, SLC10A7, FUT1, CLCN4, EPPIN, MIER2,
SLC39A3, TMEM164, ZNF461, FAM117A, CCDC42, PTGDR2, CR1L, MPL, FPR3, CHD5, TFRC, SYCP2L, CPPED1, ZBTB16, INKA1, B3GNT2, PTGIR, PDZD8, COL23A1, TBXA2R, NCOA4, EPCIP-AS1, LAT, SUCNR1, RELT,
CRLS1, IRGM, SVOPL, CNRIP1, FAM30A, PRKCQ, CES3, SPTA1, TAL1, FCER1A, HEPH, MCM3AP, OTOF, PPIL3, SIGLEC8, BMP2K, RAB6B, CXorf38, BTK, PCAT4, KEL, FREM1, LOC100506014, HCST, ARRB1,
VN1R1, ARHGEF6, BOLA3-DT, PLVAP, CRYBA1, GLUL, FHL3, TTTY10, MS4A2, TIE1, CFP, SH2D1B, PRMT2IP, ACKR5, USP48, LTC4S, LMO2, BIN2, VWDE, ITGA4, DOK2, SRBD1, PPY2P, ERMAP, BRWD3,
ZCCHC3, CD7, LOC100506374, CA1, C11orf21, DIAPH1, GGACT, RASGRP4, ARHGAP6, PRSS30P, SMIM12, ZNF175, LOC441666, MAX, SELP, CRYZL1, RHCE, MINPP1, LOC100506526, YOD1, FERMT3, CTNNBL1, GAB3, RYR2, SAMSN1,
FAM20B, RHD, ROBO2, GP1BA, NAA80, RIN3, KCNK5, P2RY1, UROD, RPUSD4, MSANTD1, KDM5D, TFAP2E, NFE2, CCRL2, DLEU1, TAS2R7, ATG4C, PPP1R3A, MYO16, PWP2, SIGLEC10, RHAG, CAPN11, EPB42,
FAM171A1, GGTA1P, SIGLEC5, LOC100507201, RFESD, PNMT, PTGS1, SRRM5, GGA1, PGBD2, SCAF4, TLN1, CASR, SPMIP2, DLK1, SH3BGRL, ZDHHC19, STAT5A, MS4A4A, AKAP19, ADAM18, CNST, NLRC4, MIR99AHG, CLHC1,
TNFRSF4, GABRA1, AQP10, ADAMTS3, MED12, ARV1, LAMTOR1, LOC731424, TNFRSF25, ICAM4, CTSW, LOC100507654, MS4A6A, ZNF274, GALC, ANGPT4, MEX3B, ESAM, RRN3P2, KCNK17, EGFL7, SNUPN, DNAH1, RSRP1, NXF3,
LST1, ZMYND8, ZBTB48, RASAL3, IRX1, SUFU, GABBR1, FRY-AS1, ACAD8, KRT84, SHANK3, HBG2, ARHGAP22, BCORL1, DNAH8, SLC40A1, NAALAD2, VASP, LRRC7, MYCT1, SLC25A37, PHACTR4, TEX15, OBI1, MPP1,
CARD8, INHBC, PFKL, CST11, MACO1, NAT8B, UBAC1, GNL3L, LOC100505658, LRCH4, FHOD1, CD33, ITM2A, COL2A1, PPBP, PICALM, AIF1, RGS18, CLC, RFPL1, ZNF75A, APOC1, KRT35, PPP1R18, CLEC4C,
ARL6IP4, INPP5B, CYTL1, ALS2, RNASE6, OIT3, SIGLEC7, ATP6V0A2, OSBPL6, PARVB, VPS36, SHCBP1L, PCTP, CBLL2, PPIEL, ERVFRD-1, ZSCAN22, CD5L, SELENBP1, FER, KLF1, NT5C1A, H4C13, ANKRD27, XIRP2,
MSN, STON2, RBPMS2, HPGD, LPAR5, TGFB1, ANK1, HEMGN, FLT4, GFI1B, C14orf39, PIK3R6, LOC100506691, GZMM, UTY, CCL23, CD200R1, RASSF1, RUNX1-IT1, GIPC3, WAS, ALAD, RAB8A, GHRL, H1-7,
ZFAND4, HBBP1, ARHGAP9, TICRR, IGSF11-AS1, PEAR1, FLOT2, HPS1, TFEC, CPA3, GTPBP1, INTS6-AS1, C1RL-AS1, PSMA8, SDCCAG8, EMID1, MORC3, BACH1, MS4A6E, SUSD1, CCDC28B, ELOVL6, COL6A5, TRAF3IP3, LIPJ,
CD300C, SLC8A3, FLI1, CMTM1, ICAM5, ABHD2, STUM, CDH20, ZNF667, TIPE2, ZNF592, IGF2BP1, MTHFR, SPNS1, FBXL13, TP53RK, CD4, TNR, HADHA, ZNF792, PCLAF, P4HA1, KRTAP2-4, CFAP161, LCP2,
MLC1, R3HCC1L, SPAG6, TMCC2, RGS9BP, CCT8, RETN, RCCD1, PSTPIP2, AHSP, CD300A, MED28, USP26, HEXA-AS1, USP20, PAXBP1, PRF1, ZNF197, ZNF32-AS3, THYN1, LOC100287015, HMBOX1, ADAMTS14, ASIC4, LYL1,
TYROBP, PTPRC, GUSB, ACSM3, TRIM10, ZNF577, CYP8B1, MAPKAPK3, ARHGAP15, PSME4, GPSM3, APOBR, CD34, LINC02873, MAN2A2, IL25, EXOC3L2, RAD52, HMGCS1, RBP3, GAPT, MRPS12, KLHL20, CCDC120, LYPD4,
ZNF285, LOC151174, NFRKB, KIT, ZEB2, ANKRD55, ATP1B4, HIF3A, TUT4, SLC12A6, CD300LF, PNPLA7, IQCF3, AP1B1, EYA3, INO80C, SLC13A3, FCER1G, MMEL1, TRIM5, TAOK3, PIM1, FAH, TIGD7, LIN28B,
PIEZO1, PKLR, GPR85, ELF4, FAM124B, PLEKHO2, EFHC2, EPB41, PLCB2, ALDOC, CNTNAP4, LIG1, TRANK1, ATP8B5P, PDPR, TEX2, PIP5K1B, RASL10A, FAM24B, TRIM28, MICALL2, PIK3CB, STAT5B, ZNF614, CDH26,
CARD9, TRIM6, CASS4, ESYT1, DYRK1A, BTRC, ARHGAP27, LOC100507530, PCGEM1, PPDPFL, NME8, NSF, UBASH3A, MMRN1, CRYBB1, GRIPAP1, TAAR8, SON, TRIP12, NPL, POGK, HMG20A, PLEKHG7, NSL1, ZNF496,
EBP, PRPF38A, SELPLG, NFATC3, FBLN2, C4orf33, TVP23C, CCL4, NECAP2, TRAV36DV7, INPP5D, MOB1B, LOC643201, HBB, PIN1P1, MATK, CLECL1, KRTAP4-3, RAB37, ADPRM, ZNF789, GLP2R, IL2RG, SLA2, R3HDM4,
SNX5, SERPINC1, STAR, ZNF816, PRAME, TSEN54, ZBTB44, SLC30A6, UXT, CRYBB2

Low expression (197):
HRAS ATP6V1D SYT4 KIF1C EXD1 PTPRS NT5DC4 SCMH1 IFT43 POLR2K E2F7 RALGAPB STRAP CHMP2B TIGAR HEXIM2 ARHGDIG PMM1 AFDN-DT UBTD2 PLPPR2 IQCK EMC9 FAM120A PLXNA1
SLC5A4 MTA3 PGM1 UCP3 CDC14B UNC50 DERL2 TOB1 GJA8 EZHIP USP31 CRYGB APBA1 IFNB1 SPATA31G1 BMPR1A B4GALT4 NGEF IL5 KRTAP3-2 EMC2 MIPEP PID1 APOO LSAMP-AS1
WDR38 SLC39A6 LGSN MRPL13 BPIFB1 CACNG7 LRTOMT UGT2B4 SAT2 B3GNT1 SGPL1 MED27 SPAG1 MANBAL CTNNA3 DIPK1A TSSC4 UBQLN1 TMEM243 APPL2 PALLD CRIP3 SPTAN1 MAP6D1 REEP5
NUP88 IFT57 RAB27A CYP4A11 ORMDL2 LINC01588 BCLAF3 GTF2F2 CYP3A7 ECT2 CKAP4 DYNC1H1 SCNN1G RHBDD2 HDHD5 EMC4 SLC39A13 CNPY2 GOLM2 IFT81 MORC4 SPIN1 PITPNA TMEM120A CHLSN
BMPR2 SUCLA2 SLC71A2 IGF2R MFN1 PDHA1 BLCAP UBA3 RAB28 AFG2B CNTROB TTC8 FAM167B DUSP16 IGF2BP2 MAGI3 ACOX2 C12orf75 IL17RA IFIT5 RASGRP1 FAM111B C17orf75 ZFAND5 GNG12
KRT6B BAD CAMSAP2 TEAD3 MPZL1 DUSP14 RRAGA ASAP2 FHAD1 MALSU1 FUBP3 RASSF8 KLHL27 PTPRK AAGAB TK2 FOCAD TTC39C TEX13A PSMD2 CLCA1 UFM1 WWP1 NT5C3B USP13
PM20D2 SURF2 KIF21A CASK SPIRE1 ALG14 ZFP41 SURF4 C3orf38 LITAF NXPH4 TMEM208 CAMK2D ZNF488 BTC LOC148709 RAB18 PARD3 YKT6 PRDX4 SMAD7 ARHGAP12 SPTLC1 ZNF462 ARHGAP5
FBXO21 PSMB6 MAPRE3 FMNL2 MEPE LAMTOR2 ERO1A ABLIM1 TMEM205 IFT70B PKP4 IMPA2 NOS2 MLNR CASC2 GNAT1 PSMG2 CD276 FREY1 TMEM121 BCAS4 WFS1
